# GO0035799 ureter maturation

Organism: Homo sapiens
Source: miEAA, miRWalk GO mature

microRNAs (12):
- hsa-miR-1-3p
- hsa-miR-10a-5p
- hsa-miR-132-3p
- hsa-miR-155-5p
- hsa-miR-192-5p
- hsa-miR-193b-3p
- hsa-miR-215-5p
- hsa-miR-29a-3p
- hsa-miR-31-5p
- hsa-miR-423-5p
- hsa-miR-615-3p
- hsa-miR-92a-3p
